# FOXN2 (forkhead box N2)

Organism: Homo sapiens
Source: ChEA3 tissue library, osteoblast
Content: genes co-expressed with the factor in samples of this tissue

Co-expressed genes (300):
RICTOR, LRRC58, ARFGEF2, KLHL8, UBR1, RLIM, ZNF845, OPA1, WDR36, ZNF407, ZNF587B, PANK3, STXBP5, ERCC6L2, DMXL2, MGA, DYRK2, TMX2P1, CEP350, RO60, ZBTB41, RIF1, ALMS1, BIRC6, RNF169,
MIB1, SHLD2, CLTC, TMTC3, TATDN2P2, KDM5A, TRAPPC8, ZNF644, METTL25, CLASP2, WASHC4, MED13, MYO9A, NCR3LG1, CPNE8, ZNF813, TPRXL, COP1, CADPS2, FOCAD, SLC16A7, USP15, INO80D, PIK3C2A, TMEM33,
TPP2, USP32, ZNF484, USP24, KIAA0825, INSIG1, CYP51A1, ZNF221, CCDC150P1, ZXDA, NBAS, GPATCH2, GAN, GLUD1, RAP2A, CHD1, CCDC171, FNIP1, VPS13C, SLC39A9, CUL5, RP3-525L6.2, TAF2, ZBED6, CC2D2B,
ATL3, ZZZ3, TET2, SLC4A7, ZYG11B, GAPVD1, FER, FAM151B, DMXL1, LINS1, ACACA, STAG1, SKIC3, DNAJC13, SLC12A2, IQGAP1, DENND1B, LDLR, TOPORS, WDR7, ZNF652, SETX, GDAP2, N4BP2, GNA13,
ACTG1P10, CAMK2D, RALGAPA1P1, RAB11FIP2, PDP1, ZNF805, SPAG9, CHM, PPP4R1, SMG1P4, ANKRD44, CCDC7, ATG2B, STXBP4, LARP1B, RP11-484L7.2, TDRD3, ZBTB24, ANKRD36C, CDYL, SATB2, LRBA, TMED8, HAPSTR1, BRWD1,
PRDM5, VCPIP1, PYGO1, CAND1, DENND4C, NSUN3, MSH3, HERC1, USP9X, TRIP12, RP11-113D6.10, SBNO1, HDLBP, RP11-124L9.1, AC013264.1, TAOK1, ASAH2B, FRYL, VNN3P, PTPN14, MICU3, RP11-208G20.3, TRPM7, SMG1P3, AC000367.1,
ATAD2B, TANGO6, BLTP3B, USP34, ACAP2, UTRN, ZNF148, SHPRH, FRS2, TAS2R13, PIK3R4, TAS2R31, KLHL11, PDS5A, PIKFYVE, PRKAR2A, KLF12, ABL2, CRYBG3, EPC2, VTI1A, ARHGAP12, HIPK3, ABCC4, GNL3L,
EBF1, NUFIP2, RGPD8, THAP12P7, FAT1, SLC25A46, XPO4, OSBPL8, RUBCNL, ZNF782, LYST, GNRHR, LNPEP, MCPH1, UTP25, KRT8P44, LIFR, AC092881.1, ADGB, ATMIN, RP11-631M6.2, PAFAH1B2, SRBD1, UTP20, ABHD17B,
ZSCAN31, DYNC2H1, SLFN5, LCOR, HLA-DPB2, POMK, CTD-2547E10.6, BLID, MARK2P8, STRN, NANP, KRT18P60, GDI2, RPL18P10, HECTD1, OR7E13P, PCDHGB9P, CTC-527H23.1, USF3, DSEL, TNPO1, MAPK9, RNF180, ZNF551, TULP4,
UBE2CP3, ERBIN, SOAT1, PSMD10P1, SLC71A1, DIS3, SEC31A, NANOGP5, POU2F1, RP11-420K10.1, LRATD1, ACTR8, TECRL, SCD, ANGPTL3, TAS2R50, PTAR1, ZNF555, PRDM10, LRRC37A15P, PTBP3, JMJD1C, ZNF823, RP11-768G7.1, AC096949.1,
BLTP1, NOTCH2NLA, OR7E2P, SENP5, FOXP1, FAM76A, LTN1, RIMBP3, FBXO28, HMGCR, ZNF141, TXNRD3, TXNDC16, RP11-631M6.3, GCSAML, ARL5A, SLC30A7, GPR22, SHOC1, EIF1AD, ZNF81, FRRS1, CSNK1G2P1, MTMR4, PDSS1P1,
RAB3GAP2, SNRPGP18, IPO5, RP11-1264N5.1, AC019070.1, RASAL2, ANKRD36, TNKS2, PPP6R3, RP11-271C24.3, FASTKD2, ARFGEF1, RP11-15E18.5, RP5-916O11.3, CSNK1G3, ZSCAN20, RP11-329J18.4, ATE1, RP11-453N18.1, PLEKHF2, APOBEC4, AC006195.2, BCL2, TAS2R30, LDHAL6B
